# GSK1007102B

Organism: Homo sapiens
Source: Probes & Drugs

Targets (39):
- AAK1 (AP2 associated kinase 1): inhibitor; biochemical pActivity 7.17
- ADCK1 (aarF domain containing kinase 1): inhibitor; biochemical pActivity 6.1
- AKT1 (AKT serine/threonine kinase 1): inhibitor; biochemical pActivity 5.95
- AKT2 (AKT serine/threonine kinase 2): inhibitor; biochemical pActivity 6.08
- AKT3 (AKT serine/threonine kinase 3): inhibitor; biochemical pActivity 6.14
- BMP2K (BMP2 inducible kinase): inhibitor; biochemical pActivity 6.45
- CDC42BPA (CDC42 binding protein kinase alpha): inhibitor; biochemical pActivity 6.02
- CDC42BPB (CDC42 binding protein kinase beta): inhibitor; biochemical pActivity 5.89
- CDC42BPG (CDC42 binding protein kinase gamma): inhibitor; biochemical pActivity 6.72
- CIT (citron rho-interacting serine/threonine kinase): inhibitor; biochemical pActivity 7.68
- COQ8A (coenzyme Q8A): inhibitor; biochemical pActivity 5.97
- EIF2AK1 (eukaryotic translation initiation factor 2 alpha kinase 1): inhibitor; biochemical pActivity 6.0
- GSK3A (glycogen synthase kinase 3 alpha): inhibitor; biochemical pActivity 7.34
- GSK3B (glycogen synthase kinase 3 beta): inhibitor; biochemical pActivity 7.39; cellular pActivity 7.4
- LATS1 (large tumor suppressor kinase 1): inhibitor; biochemical pActivity 7.63
- MAP2K6 (mitogen-activated protein kinase kinase 6): inhibitor; biochemical pActivity 5.77
- MARK2 (microtubule affinity regulating kinase 2): inhibitor; biochemical pActivity 6.76
- MARK3 (microtubule affinity regulating kinase 3): inhibitor; biochemical pActivity 6.79
- MARK4 (microtubule affinity regulating kinase 4): inhibitor; biochemical pActivity 6.11
- MELK (maternal embryonic leucine zipper kinase): inhibitor; biochemical pActivity 5.98
- PAK4 (p21 (RAC1) activated kinase 4): inhibitor; biochemical pActivity 7.4
- PAK6 (p21 (RAC1) activated kinase 6): inhibitor; biochemical pActivity 5.96
- PKN1 (protein kinase N1): inhibitor; biochemical pActivity 7.42
- PKN2 (protein kinase N2): inhibitor; biochemical pActivity 6.41
- PKN3 (protein kinase N3): inhibitor; biochemical pActivity 8.69
- PRKAA1 (protein kinase AMP-activated catalytic subunit alpha 1): inhibitor; biochemical pActivity 6.04
- PRKACA (protein kinase cAMP-activated catalytic subunit alpha): inhibitor; biochemical pActivity 7.43
- PRKACB (protein kinase cAMP-activated catalytic subunit beta): inhibitor; biochemical pActivity 7.39
- PRKAG1 (protein kinase AMP-activated non-catalytic subunit gamma 1): inhibitor; biochemical pActivity 6.12
- PRKAG2 (protein kinase AMP-activated non-catalytic subunit gamma 2): inhibitor; biochemical pActivity 6.92
- PRKCA (protein kinase C alpha): inhibitor; biochemical pActivity 5.85
- PRKCB (protein kinase C beta): inhibitor; biochemical pActivity 6.96
- PRKCD (protein kinase C delta): inhibitor; biochemical pActivity 6.76
- PRKCQ (protein kinase C theta): inhibitor; biochemical pActivity 7.14
- PRKG1 (protein kinase cGMP-dependent 1): inhibitor; biochemical pActivity 8.03
- PRKX (protein kinase cAMP-dependent X-linked catalytic subunit): inhibitor; biochemical pActivity 7.08
- RET (ret proto-oncogene): inhibitor; biochemical pActivity 5.9
- ROCK2 (Rho associated coiled-coil containing protein kinase 2): inhibitor; biochemical pActivity 5.78
- RPS6KB1 (ribosomal protein S6 kinase B1): inhibitor; biochemical pActivity 5.72
